# PMC6862548 F1

Organism: Homo sapiens
Source: Enrichr library PFOCR Pathways 2023
Set type: genes read from a pathway figure of a published paper
Resource: https://pfocr.wikipathways.org/

Genes (16):
ADIPOR1, ADIPOR2, BAD, BAX, FYN, GRB2, JAK2, NFKB1, NPY, PTEN, REL, RELA, SOCS3, SOS1, SRF, STAT3

Study: PMC6862548
